GO term: polar body extrusion after meiotic divisions
Species: Sus scrofa
Database: Gene Ontology annotations
Description: The cell cycle process in which two small cells are generated, as byproducts destined to degenerate, as a result of the first and second meiotic divisions of a primary oocyte during its development to a mature ovum. One polar body is formed in the first division of meiosis and the other in the second division; at each division, the cytoplasm divides unequally, so that the polar body is of much smaller size than the developing oocyte. At the second division in which a polar body is formed, the polar body and the developing oocyte each contain a haploid set of chromosomes.
Identifier: GO:0040038
Parent terms: is a meiotic cytokinesis; part of female meiotic nuclear division
Aspect: biological process
Evidence codes: IBA biological aspect of ancestor; IEA electronic annotation; IMP mutant phenotype

Genes annotated directly (4):
- ORC4 (origin recognition complex subunit 4): involved in, IEA
- SPIRE1 (spire type actin nucleation factor 1): involved in, IBA
- RHOA (ras homolog family member A): involved in, IMP PMID:25485583
- SPIRE2 (spire type actin nucleation factor 2): involved in, IBA; IEA
